RNA cap binding
Homo sapiens, miEAA, miRPathDB GO Molecular function mature

microRNAs (12):
hsa-let-7b-5p, hsa-miR-16-5p, hsa-miR-31-3p, hsa-miR-3144-5p, hsa-miR-34a-5p, hsa-miR-34c-3p, hsa-miR-4723-5p, hsa-miR-4785, hsa-miR-548c-3p, hsa-miR-6165, hsa-miR-6870-5p, hsa-miR-7111-5p
